Organism: Homo sapiens
Source: miEAA, miRWalk GO mature

microRNAs (6):
- hsa-miR-26b-5p
- hsa-miR-19b-1-5p
- hsa-miR-148b-3p
- hsa-miR-124-3p
- hsa-miR-335-5p
- hsa-miR-375-3p

microRNA set: GO0005858 axonemal dynein complex
